Organism: Escherichia coli K-12
Source: Gene Ontology annotations
Aspect: biological process
Evidence codes: IBA biological aspect of ancestor; IDA direct assay; IEA electronic annotation; IMP mutant phenotype

Genes annotated directly (16):
- csrA (carbon storage regulator): involved in, IEA
- hicA: involved in, IMP PMID:19060138
- yafQ: acts upstream of or within, IDA PMID:19210620; IDA PMID:26261214 | involved in, IBA
- nudC (RNA decapping hydrolase): acts upstream of or within, IDA PMID:25533955
- mazF (endoribonuclease toxin MazF): involved in, IDA PMID:12972253; IBA
- rnlA (RNase LS, toxin of the RnlAB toxin-antitoxin system): acts upstream of or within, IMP PMID:15677746; IMP PMID:19019153
- yoeB: acts upstream of or within, IDA PMID:18854355
- rppH (RNA pyrophosphohydrolase): acts upstream of or within, IMP PMID:18202662
- rnb (RNase II): involved in, IBA; IEA
- relE: acts upstream of or within, IDA PMID:12526800 | involved in, IBA
- rraB (ribonuclease E inhibitor protein B): acts upstream of or within, IDA PMID:16771842
- rne (ribonuclease E): acts upstream of or within, IMP PMID:1846032 | involved in, IEA
- pnp (polynucleotide phosphorylase): involved in, IEA
- rnr (RNase R): acts upstream of or within, IMP PMID:15664199 | involved in, IBA
- chpB (endoribonuclease toxin ChpB): involved in, IBA
- yhaV: involved in, IDA PMID:34544284

Further genes annotated to more specific terms (1):
- pcnB (poly(A) polymerase I)

GO term: mRNA catabolic process
The chemical reactions and pathways resulting in the breakdown of mRNA, messenger RNA, which is responsible for carrying the coded genetic 'message', transcribed from DNA, to sites of protein assembly at the ribosomes.
Identifier: GO:0006402
Synonyms: mRNA breakdown; mRNA catabolism; mRNA degradation
Parent terms: is a RNA catabolic process; is a negative regulation of gene expression; is a mRNA metabolic process
Child terms with annotated genes: nuclear-transcribed mRNA catabolic process (1); polyadenylation-dependent mRNA catabolic process (1)
